Disease: Wolff-Parkinson-White syndrome
Species: Mus musculus
Database: Rat Genome Database disease ontology annotations
Description: A form of ventricular pre-excitation characterized by a short PR interval and a long QRS interval with a delta wave. In this syndrome, atrial impulses are abnormally conducted to the HEART VENTRICLES via an ACCESSORY CONDUCTING PATHWAY that is located between the wall of the right or left atria and the ventricles, also known as a BUNDLE OF KENT. The inherited form can be caused by mutation of PRKAG2 gene encoding a gamma-2 regulatory subunit of AMP-activated protein kinase.
Identifier: DOID:384
Synonyms: anomalous atrioventricular excitation; anomalous A-V excitation; anomalous ventricular excitation syndrome; Auriculoventricular Accessory Pathway Syndrome; False Bundle-Branch Block Syndrome; Ventricular Pre-Excitation with Arrhythmia
Parent terms: is a heart conduction disease; is a congenital heart disease; is a Pre-Excitation Syndromes
Evidence codes: IAGP association of genotype and phenotype; ISO sequence orthology

Genes annotated directly (35):
- Actn2 (actinin alpha 2): ISO from ClinVar PMID:28492532
- Akap9 (A kinase anchor protein 9): ISO from ClinVar PMID:22584458
- Ank2 (ankyrin 2, brain): ISO from ClinVar PMID:28191889; ISO from ClinVar PMID:28492532
- Bmpr1a (bone morphogenetic protein receptor, type 1A): IAGP from MouseDO
- Cacna1c (calcium channel, voltage-dependent, L type, alpha 1C subunit): ISO from ClinVar PMID:25741868
- Cacna1e (calcium channel, voltage-dependent, R type, alpha 1E subunit): ISO from ClinVar PMID:28492532
- Casq2 (calsequestrin 2): ISO from ClinVar PMID:18684293
- Celsr2 (cadherin, EGF LAG seven-pass G-type receptor 2): ISO from ClinVar PMID:32641753
- Dcaf17 (DDB1 and CUL4 associated factor 17): ISO from ClinVar PMID:25741868
- Dsp (desmoplakin): ISO from ClinVar PMID:25741868
- Flna (filamin, alpha): ISO from ClinVar PMID:25741868
- Flnc (filamin C, gamma): ISO from ClinVar PMID:25741868
- Gpd1l (glycerol-3-phosphate dehydrogenase 1-like): ISO from ClinVar PMID:25741868
- Jup (junction plakoglobin): ISO from ClinVar PMID:25741868; ISO from ClinVar PMID:27532257
- Kcnh2 (potassium voltage-gated channel, subfamily H (eag-related), member 2): ISO from ClinVar PMID:10753933
- Lama4 (laminin, alpha 4): ISO from ClinVar PMID:23861362
- Map3k7 (mitogen-activated protein kinase kinase kinase 7): IAGP from MouseDO
- Mybpc3 (myosin binding protein C, cardiac): ISO from ClinVar PMID:16858239; ISO from ClinVar PMID:25741868
- Myh6 (myosin, heavy polypeptide 6, cardiac muscle, alpha): ISO PMID:26284702; ISO from ClinVar PMID:28492532
- Myh7 (myosin, heavy polypeptide 7, cardiac muscle, beta): ISO from ClinVar PMID:12749056
- Nodal (nodal growth differentiation factor): ISO from ClinVar PMID:19064609
- Pclo (piccolo (presynaptic cytomatrix protein)): ISO from ClinVar PMID:25741868
- Pdzd7 (PDZ domain containing 7): ISO from ClinVar PMID:20440071
- Prdm16 (PR domain containing 16): ISO from ClinVar PMID:25741868
- Prkag2 (protein kinase, AMP-activated, gamma 2 non-catalytic subunit): IAGP from MouseDO; ISO from CTD; ISO from OMIM; 4 more
- Ryr2 (ryanodine receptor 2, cardiac): ISO from ClinVar PMID:24033266; ISO from ClinVar PMID:25041964
- Scn5a (sodium channel, voltage-gated, type V, alpha): ISO from ClinVar PMID:18752142
- Setd5 (SET domain containing 5): ISO from ClinVar PMID:25741868
- Sgcd (sarcoglycan, delta (dystrophin-associated glycoprotein)): ISO from ClinVar PMID:23861362
- Snta1 (syntrophin, acidic 1): ISO from ClinVar PMID:23631430
- Tbx5 (T-box 5): ISO from ClinVar PMID:25741868
- Tgfbr2 (transforming growth factor, beta receptor II): ISO from ClinVar PMID:18781618
- Tnni3 (troponin I, cardiac 3): ISO from ClinVar PMID:11815426; ISO from ClinVar PMID:25741868
- Trpm4 (transient receptor potential cation channel, subfamily M, member 4): ISO from ClinVar PMID:25741868
- Vcl (vinculin): ISO from ClinVar PMID:25741868

Genes annotated directly: ISO from ClinVar (14):
- Rhbdf1 (rhomboid 5 homolog 1)
- Gja5 (gap junction protein, alpha 5)
- Dpp6 (dipeptidylpeptidase 6)
- Pitx2 (paired-like homeodomain transcription factor 2)
- Abcc9 (ATP-binding cassette, sub-family C member 9)
- Lamc1 (laminin, gamma 1)
- Myrf (myelin regulatory factor)
- Ttc39a (tetratricopeptide repeat domain 39A)
- Kcnj2 (potassium inwardly-rectifying channel, subfamily J, member 2)
- Nebl (nebulette)
- Rph3a (rabphilin 3A)
- Fnip1 (folliculin interacting protein 1)
- Rbm20 (RNA binding motif protein 20)
- Wwp1 (WW domain containing E3 ubiquitin protein ligase 1)
